Organism: Homo sapiens
Source: Orphanet rare diseases and associated genes

Associated genes (2):
- GSX2 (GS homeobox 2): disease-causing germline mutation(s), PMID:31412107
- PCDH12 (protocadherin 12): disease-causing germline mutation(s), PMID:30178464

Disease: Diencephalic-mesencephalic junction dysplasia
Diencephalic-mesencephalic junction dysplasia is a rare, genetic, non-syndromic cerebral malformation characterized by severe intellectual disability, progressive postnatal microcephaly, axial hypotonia, spastic quadriparesis, seizures and facial dysmorphism (bushy eyebrows, hairy forehead, broad nasal root, long flat philtrum, V-shaped upper lip). Additionaly, talipes equinovarus, non-obstructive cardiomyopathy, persistent hyperplastic primary vitreous, obstructive hydrocephalus and autistic features may also be associated. On brain magnetic resonance imaging, the 'butterfly sign' is characterisitcally observed and cortical calcifications, agenesis of the corpus callosum, ventriculomegaly, brainstem dysplasia and cerebellar vermis hypoplasia have also been described.
Identifier: ORPHA:319192
Parent terms: is a Non-syndromic cerebral malformation; is a Genetic cerebral malformation
